Dicarboxylic Acid Metabolic Process (GO:0043648)
Homo sapiens, Enrichr library GO Biological Process 2026

Set type: genes annotated to a Gene Ontology biological process
Resource: http://www.geneontology.org/

Genes (58):
AADAT, ACLY, ACOT4, ACOT8, ADHFE1, ALDH18A1, ALDH5A1, D2HGDH, DDO, DGLUCY, DHFR, DHFR2, DLD, DLST, FAHD1, FAHD2A, FAHD2B, FH, FOLR2, FPGS, GCLC, GCLM, GGT1, GLUD2, GOT1,
GOT2, GPT2, HAAO, HOGA1, IDH1, IDH2, KGD4, L2HGDH, MDH1, MDH1B, MDH2, ME1, ME3, MTHFD1, MTHFD2, MTHFD2L, MTHFS, MTRR, NAGS, NIT2, OGDH, OGDHL, PCK1, PCK2, PHYH,
SDHA, SHMT1, SLC19A1, SLC25A32, SLC46A1, SUCLA2, SUCLG1, TAT
